pyridaben
Homo sapiens, Harmonizome dataset CTD Gene-Chemical Interactions

A pyridazinone that has formula C19H25ClN2OS. (Chemical Entities of Biological Interest Ontology, CHEBI_38626)

Link: http://ctdbase.org/detail.go?type=chem&acc=C428725
Set type: chemical
Association: gene-chemical associations by manual literature curation
Measurement: association by literature curation

Genes (8):
BCL2, ESR1, HEXB, NMNAT3, ODC1, PARP1, SNCA, VDR
